Gene list: Vaginal Neoplasms
Species: Homo sapiens
Database: Enrichr library GeDiPNet 2023
Set type: genes associated with a disease
Resource: http://gedipnet.bicnirrh.res.in/

Genes (10):
- FH (fumarate hydratase)
- IL2 (interleukin 2)
- BUB1B (BUB1 mitotic checkpoint serine/threonine kinase B)
- NAB2 (NGFI-A binding protein 2)
- IFNA1 (interferon alpha 1)
- CEP57 (centrosomal protein 57)
- STAT6 (signal transducer and activator of transcription 6)
- BUB1 (BUB1 mitotic checkpoint serine/threonine kinase)
- TRIP13 (thyroid hormone receptor interactor 13)
- BUB3 (BUB3 mitotic checkpoint protein)
